# autocrine signaling

Organism: Canis lupus familiaris
Source: Gene Ontology annotations
Aspect: biological process
Evidence codes: IBA biological aspect of ancestor; IEA electronic annotation

Signaling between cells of the same type. The signal produced by the signaling cell binds to a receptor on, and affects a cell of the same type.

Genes annotated directly (4):
- A0A8I3NKA3: involved in, IEA
- FZD1 (frizzled class receptor 1): involved in, IEA
- HILPDA (hypoxia inducible lipid droplet associated): involved in, IBA; IEA
- S100A9 (S100 calcium binding protein A9): involved in, IEA

Identifier: GO:0035425
Synonyms: autocrine signalling
Parent terms: is a cell-cell signaling
